microRNA set: UGGCCCU
Species: Sus scrofa
Database: miEAA, miRBase Seed family mature

microRNAs (1):
ssc-miR-328
